# spliceosomal complex assembly (GO:0000245)

Organism: Caenorhabditis elegans
Source: WormEnrichr library Coexpression Predicted GO Biological Process 2018
Set type: genes predicted for the term from their co-expression with genes already linked to it

Genes (113):
acin-1, afd-1, ain-2, alg-2, ani-1, asd-1, bet-1, bmk-1, capg-1, cbp-1, ccar-1, ccr-4, cdc-25.2, cdh-4, cdl-1, cdt-1, cec-4, ced-9, chd-3, cht-1, cls-3, cnt-2, coh-1, csk-1, ctr-9,
cyk-4, dcp-66, dnc-1, dpy-22, dpy-26, dpy-27, dpy-28, ebax-1, efl-1, efn-4, egl-27, emb-5, epc-1, epg-7, evl-14, F33H2.3, gei-4, gsp-2, hcp-6, hel-1, him-1, his-72, hlh-2, hmp-1, hrpa-1,
icp-1, isw-1, jmjd-2, kle-2, let-418, let-526, lin-15B, lin-38, lin-65, lin-66, mab-20, mcd-1, mep-1, mes-4, mig-14, nono-1, npp-4, nrde-3, pbrm-1, phf-10, pig-1, pix-1, pola-1, pop-1, pqe-1,
pqn-80, rgr-1, rsp-2, rsp-6, sam-10, sas-6, sax-3, scc-3, sdc-1, set-16, sex-1, sftb-2, skp-1, smc-4, smk-1, snrp-200, sop-2, spat-3, spdl-1, spr-3, spt-5, src-1, ssl-1, swsn-1, swsn-2.2,
sys-1, tam-1, top-1, top-2, uaf-2, ubc-3, unc-40, unc-84, wnk-1, xnp-1, xpo-1, zen-4, ztf-11
